Phenotype: decreased rate of interpolar microtubule polymerization during mitotic anaphase B
Species: Schizosaccharomyces pombe
Database: PomBase single-locus phenotype annotations
Description: A microtubule cytoskeleton organization phenotype observed during mitotic anaphase B in which interpolar microtubule polymerization, i.e. the addition of tubulin dimers to the plus end of a microtubule occurs at a lower rate, or speed, than normal.
Identifier: FYPO:0007972
Parent terms: is a decreased rate of microtubule polymerization during vegetative growth

Genes whose perturbation gives this phenotype (2):
- mal3 (microtubule-binding protein Mal3): mal3delta (deletion, microscopy) PMID:35293864
- peg1 (CLASP family microtubule-associated protein): peg1+ (wild_type, Overexpression, microscopy) PMID:35293864
